FGR (FGR proto-oncogene, Src family tyrosine kinase)
Homo sapiens, KEA3, STRING library

Content: functional partners from STRING

Associated proteins (1540):
A1BG-AS1, ABI1, ABI2, ABI3, ABL1, ABTB1, ACAP1, ACOD1, ACP5, ACRBP, ACSL5, ACTB, ACTG1, ADA, ADA2, ADAM8, ADAMDEC1, ADAP2, ADCY4, ADORA3, ADRB2, AFAP1, AFDN, AGRN, AGT,
AHNAK, AHR, AIF1, AKAP13, AKT1, ALB, ALG1, ALG11, ALG1L1P, ALG1L2, ALG2, ALLC, ALOX5, ALOX5AP, ALPL, AMH, ANKHD1, ANKRD17, ANKRD22, ANKRD44, ANXA5, AOAH, AP4E1, APBB1IP, APC,
APC2, APOA1, APOB, APOBR, APOL3, APP, AQP9, AR, ARAF, ARAP1, ARAP2, ARF1, ARF3, ARF4, ARF5, ARF6, ARHGAP15, ARHGAP25, ARHGAP27, ARHGAP30, ARHGAP35, ARHGAP4, ARHGAP9, ARHGDIB, ARHGEF1,
ARHGEF6, ARL1, ARL10, ARL11, ARL13B, ARL14, ARL15, ARL16, ARL17A, ARL17B, ARL3, ARL4A, ARL4C, ARL4D, ARL5A, ARL5B, ARL5C, ARL6, ARL8A, ARL8B, ARL9, ARPC1A, ARRB1, ARRB2, ARRDC2,
ARRDC5, ASB2, ASGR2, ASTN1, ASTN2, ATAD2B, ATP7A, ATP8B4, ATXN2, ATXN2L, AVPR2, AXIN1, AXIN2, AZI2, BATF, BCAR1, BCKDHA, BCL11B, BCL2A1, BCL3, BCL6, BCR, BDNF, BEND5, BIN2,
BIRC2, BIRC3, BIRC6, BLK, BLNK, BLTP2, BMP10, BMP15, BMP2, BMP3, BMP4, BMP5, BMP6, BMP7, BMP8A, BMP8B, BPTF, BTG2, BTK, BTLA, BUB1B-PAK6, C1orf162, C1QA, C1QB, C1QC,
C3, C3AR1, C5AR1, CABP5, CALHM6, CAMKK1, CAMP, CARD11, CARD16, CARD9, CARNS1, CASK, CASKIN2, CASP1, CASP3, CASP5, CASP8, CAT, CAV1, CAV3, CBL, CBLB, CBLC, CCDC88B, CCKBR,
CCL11, CCL2, CCL23, CCL3, CCL3L3, CCL4, CCL5, CCR1, CCR2, CCR3, CCR5, CCR7, CCRL2, CD14, CD163, CD180, CD19, CD1C, CD1D, CD2, CD200R1, CD22, CD24, CD244, CD247,
CD27, CD28, CD300A, CD300C, CD300E, CD300LB, CD300LF, CD33, CD34, CD36, CD37, CD38, CD3E, CD3G, CD4, CD40, CD40LG, CD44, CD48, CD5, CD52, CD53, CD59, CD63, CD68,
CD69, CD72, CD74, CD79A, CD79B, CD80, CD84, CD86, CD8A, CD93, CDC34, CDC42, CDH1, CDH23, CDK1, CDK14, CDK16, CDK17, CDK18, CDK3, CDK9, CDKN2A, CEACAM1, CEACAM21, CEACAM3,
CEACAM4, CEBPE, CEBPG, CEBPZ, CELF2, CERS1, CFL1, CFL2, CFLAR, CFP, CHKA, CHKB, CIITA, CIMAP1B, CISH, CLC, CLEC10A, CLEC12A, CLEC12B, CLEC1B, CLEC2B, CLEC2D, CLEC4A, CLEC4D, CLEC4E,
CLEC4G, CLEC5A, CLEC6A, CLEC7A, CLEC9A, CLECL1, CLIC1, CLIC2, CLIC3, CLIC4, CLIC5, CLIC6, CLIP4, CLK3, CLNK, CMKLR1, CMKLR2, CMTM2, CORO1A, CPLANE2, CR1, CR2, CREB1, CRHR1, CRIPTO,
CRK, CRKL, CSF1, CSF1R, CSF2, CSF2RA, CSF2RB, CSF3, CSF3R, CSK, CSNK2A2, CSNK2B, CST7, CSTA, CTLA4, CTNNB1, CTNND1, CTSG, CTSS, CTSZ, CTTN, CUL3, CUL5, CX3CR1, CXCL1,
CXCL10, CXCL12, CXCL2, CXCL8, CXCL9, CXCR1, CXCR2, CXCR3, CXCR4, CXCR5, CYBA, CYBB, CYFIP2, CYLD, CYRIA, CYTH1, CYTH4, CYTIP, DAAM1, DAAM2, DAB1, DAB2, DAPP1, DDX41, DECR1,
DEF6, DEFA1, DENND1C, DERA, DERL1, DERL2, DERL3, DHFR, DHFR2, DIRAS1, DIRAS2, DIRAS3, DLG4, DLG5, DMC1, DNAH1, DNAJC27, DNAJC6, DNM1, DNMT3B, DOCK2, DOCK8, DOK1, DOK2, DOK3,
DOK4, DOK5, DOK6, DOK7, DPEP2, DSCAM, DSTN, DUSP1, DUSP2, DUSP22, DVL1, DVL2, DVL3, DYSF, EDN1, EEIG1, EEIG2, EFHD1, EFHD2, EFNA1, EFNA2, EFNA3, EFNA4, EFNA5, EFNB1,
EFNB2, EFNB3, EGF, EGFLAM, EGFR, EGR1, EGR2, EIF2AK3, ELANE, ELMO1, ELOVL2, ELOVL4, ELOVL5, EMILIN2, ENO1, ENO2, ENO3, ENO4, ENTPD1, EPHA1, EPHA2, EPHA3, EPHA4, EPHA5, EPHA6,
EPHA7, EPHB1, EPHB2, EPS15, EPS8, EPS8L1, ERAS, ERBB2, ERBB3, ERBB4, ERLEC1, ERVW-1, ESR1, ETNK1, ETNK2, EVI2A, EVI2B, EVL, EVPL, EXTL1, EYA1, EYA2, EYA3, EYS, EZR,
F13A1, F2, FAM174C, FASLG, FBXO7, FCER1A, FCER1G, FCER2, FCGR1A, FCGR1BP, FCGR2A, FCGR2B, FCGR3A, FCGR3B, FCHSD1, FCN1, FCRL3, FCRL4, FCRL5, FCRL6, FCRLA, FER, FERMT3, FES, FFAR3,
FGD2, FGD3, FGF3, FGF5, FGFR1, FGL2, FHDC1, FKBP10, FKBP11, FKBP14, FKBP15, FKBP1A, FKBP1B, FKBP1C, FKBP2, FKBP3, FKBP4, FKBP5, FKBP6, FKBP7, FKBP8, FKBP9, FLI1, FLT1, FLT3,
FMN1, FMN2, FMNL1, FN1, FNDC3A, FOLR2, FOLR3, FOS, FOSB, FOSL1, FOXM1, FOXP2, FPR1, FPR2, FPR3, FRAT1, FRAT2, FRK, FRMPD2, FRS2, FRS3, FUCA1, FUT7, FYB1, FYN,
GAB2, GAB3, GAK, GAPDH, GAPT, GAS7, GAST, GATA2, GATB, GBP2, GBP5, GBX2, GCM2, GDF1, GDF10, GDF11, GDF15, GDF2, GDF3, GDF5, GDF6, GDF7, GDF9, GEM, GIMAP1,
GIMAP2, GIMAP4, GIMAP5, GIMAP6, GIMAP7, GIMAP8, GLG1, GLT1D1, GMFG, GMIP, GNA15, GNAI1, GNAI2, GNAI3, GNGT2, GNLY, GOLGB1, GOPC, GP6, GP9, GPBAR1, GPC1, GPN2, GPR132, GPR183,
GPR34, GPR55, GPR65, GPR84, GPSM3, GPX2, GRAP, GRAP2, GRAPL, GRB10, GRB14, GRB2, GRB7, GRID2IP, GRIN2A, GRIN2B, GRIP1, GRIP2, GRK1, GRK2, GRK3, GRK5, GRK6, GSK3A, GSK3B,
GTSE1, GUK1, GYS1, GYS2, GZMA, GZMB, GZMH, GZMK, H3-7, HACE1, HAL, HAVCR2, HAX1, HBB, HCAR2, HCAR3, HCK, HCLS1, HCST, HDC, HDHD5, HELZ2, HGF, HGS, HK3,
HLA-B, HLA-DMA, HLA-DMB, HLA-DOB, HLA-DPA1, HLA-DPB1, HLA-DQB1, HLA-DRA, HLA-DRB1, HLA-E, HLA-F, HPGDS, HRAS, HRC, HRH2, HSP90AA1, HSP90AB1, HSP90B1, HSPA6, HSPB1, HSPB2, HSPB3, HSPBP1, HSPG2, HUNK,
HVCN1, ICAM1, ICAM2, IFI30, IFNG, IGDCC3, IGF1, IGF2, IGHV3-11, IGHV3-15, IGHV3-43D, IGHV4-38-2, IGLL5, IGSF6, IKBKG, IKZF1, IL10, IL10RA, IL12RB1, IL16, IL18RAP, IL1B, IL1R2, IL1RN, IL2,
IL27, IL2RB, IL2RG, IL3, IL3RA, IL4, IL4I1, IL6, ILK, ILKAP, INF2, INHA, INHBA, INHBB, INHBC, INHBE, INPP5B, INPP5D, INPP5E, INPP5J, INPP5K, INPPL1, INS, INS-IGF2, IPCEF1,
IQSEC1, IRAG2, IRAK3, IRF1, IRF5, IRF7, IRF8, IRS1, IRS2, IRS4, ITGA2, ITGA2B, ITGA4, ITGAD, ITGAL, ITGAM, ITGAX, ITGB1, ITGB2, ITGB3, ITGB6, ITGB7, ITK, ITPKB, ITPKC,
ITSN1, ITSN2, JAK2, JAK3, JAML, JARID2, JUN, KAT2B, KBTBD11, KCNA3, KCNAB2, KCNMA1, KCNQ1, KDM6A, KDM6B, KDR, KHDRBS1, KIAA1614, KIF11, KIF16B, KIF21B, KIT, KITLG, KLF2, KLHL31,
KLRB1, KLRF1, KRAS, LAIR1, LAMC2, LAPTM5, LAT, LAT2, LCK, LCP1, LCP2, LEFTY1, LEFTY2, LGALS9, LILRA1, LILRA4, LILRA6, LILRB1, LILRB2, LILRB3, LILRB4, LIMCH1, LIMD2, LIMS4, LINGO3,
LIPN, LLGL2, LMO2, LMO7, LNX1, LNX2, LONRF2, LOXHD1, LPXN, LRCH4, LRG1, LRGUK, LRIT1, LRIT3, LRP8, LRRC1, LRRC25, LRRC32, LRRK2, LSP1, LST1, LTA, LTB, LY75, LY86,
LYN, LYZ, MAGEE2, MAGI3, MAP2K1, MAP2K2, MAP2K4, MAP2K5, MAP2K7, MAP3K15, MAP3K2, MAP3K5, MAP3K6, MAP3K8, MAP6, MAPK1, MAPK10, MAPK11, MAPK12, MAPK13, MAPK14, MAPK15, MAPK3, MAPK4, MAPK6,
MAPK7, MAPK8, MAPK9, MARCO, MBP, MCEMP1, MCF2, MCF2L, MED31, MEF2A, MEF2B, MEF2C, MEF2D, MEFV, MELK, MET, MFNG, MGAM, MIB1, MIB2, MMP9, MNDA, MPDZ, MPEG1, MPO,
MPP1, MPP7, MRAS, MRC1, MRPL16, MS4A1, MS4A14, MS4A4A, MS4A6A, MS4A7, MSN, MSTN, MTG1, MTOR, MYB, MYBPC3, MYC, MYCL, MYCN, MYD88, MYL10, MYL2, MYL4, MYL6B, MYO10,
MYO1F, MYO1G, MYO7A, MYO7B, MYO9B, MYSM1, NCAM1, NCAM2, NCF1, NCF2, NCF4, NCK1, NCK2, NCKAP1, NCKAP1L, NCOA3, NCR3, NEDD9, NFAM1, NFKB1, NFKBIA, NFKBID, NFKBIE, NFKBIZ, NGEF,
NGF, NHERF1, NHERF2, NHERF4, NIM1K, NKG7, NLRC4, NLRC5, NLRP3, NME8, NOD2, NODAL, NOS3, NOTCH1, NPHS1, NPL, NR0B2, NRAS, NRROS, NTF3, NTF4, NTN1, NUMB, NUMBL, OAS2,
OCM, OCRL, OPRL1, OS9, OSCAR, OSM, OXER1, P2RX1, P2RY10, P2RY13, P2RY8, PADI2, PADI3, PADI4, PAFAH1B1, PAG1, PAK1, PAK2, PAK3, PAK4, PAK5, PALS1, PAPLN, PARD3, PARD3B,
PARD6A, PARD6B, PARD6G, PARP10, PARVG, PASK, PATJ, PAX5, PDGFB, PDGFRB, PDLIM5, PDP1, PDP2, PDPK1, PDZD11, PDZD2, PDZD7, PDZK1, PECAM1, PELI1, PF4, PGR, PHF12, PHLPP2, PHOSPHO1,
PI3, PI4KB, PIDD1, PIGA, PIH1D1, PIK3AP1, PIK3C3, PIK3CA, PIK3CB, PIK3CD, PIK3CG, PIK3R1, PIK3R2, PIK3R3, PIK3R5, PIK3R6, PILRA, PIM1, PIM2, PIM3, PKHD1L1, PKLR, PKM, PLA2G4A, PLAUR,
PLBD1, PLCB1, PLCB2, PLCB3, PLCB4, PLCD1, PLCD3, PLCD4, PLCE1, PLCG1, PLCG2, PLCH1, PLCH2, PLCL1, PLCL2, PLCZ1, PLD1, PLD2, PLD4, PLEK, PLEKHO2, PLXNC1, PNOC, PNP, PP2D1,
PPA1, PPBP, PPEF1, PPEF2, PPM1A, PPM1B, PPM1D, PPM1E, PPM1F, PPM1G, PPM1K, PPM1L, PPM1N, PPP1CA, PPP1CB, PPP1CC, PPP1R16B, PPP2CA, PPP2CB, PPP2R5A, PPP2R5B, PPP2R5C, PPP2R5D, PPP2R5E, PPP3CA,
PPP3CB, PPP3CC, PPP4C, PPP5C, PPP5D1P, PPP6C, PPTC7, PRAM1, PREX1, PRF1, PRKAA1, PRKAA2, PRKAB1, PRKAB2, PRKACA, PRKACB, PRKCB, PRKCD, PRKCH, PRKDC, PRNP, PROK2, PSD4, PSTPIP1, PTAFR,
PTCRA, PTEN, PTGDR, PTK2, PTK2B, PTPA, PTPMT1, PTPN1, PTPN11, PTPN12, PTPN13, PTPN14, PTPN18, PTPN2, PTPN20, PTPN21, PTPN22, PTPN23, PTPN3, PTPN4, PTPN5, PTPN6, PTPN7, PTPN9, PTPRA,
PTPRB, PTPRC, PTPRCAP, PTPRD, PTPRE, PTPRF, PTPRG, PTPRH, PTPRJ, PTPRK, PTPRM, PTPRN, PTPRN2, PTPRO, PTPRQ, PTPRR, PTPRS, PTPRT, PTPRU, PTPRZ1, PTS, PXN, RAB11A, RAB11B, RAB12,
RAB14, RAB25, RAB2A, RAB2B, RAB39A, RAB39B, RAB42, RAB44, RAB4A, RAB4B, RABGEF1, RABL2A, RABL2B, RAC1, RAC2, RAC3, RAD21, RAD51, RAD51B, RAD51C, RAD51D, RAF1, RALA, RALB, RAP1A,
RAP1B, RAP2A, RAP2B, RAP2C, RAPGEF1, RASA1, RASAL3, RASD1, RASD2, RASGEF1B, RASGRF1, RASGRP1, RASGRP2, RASGRP3, RASGRP4, RASL10A, RASL10B, RASL11A, RASL11B, RASL12, RASSF2, RASSF5, RCSD1, RCVRN, RDX,
RELN, REM1, REM2, RERG, RERGL, RESP18, RETN, RGCC, RGS1, RGS10, RGS11, RGS12, RGS13, RGS14, RGS16, RGS17, RGS18, RGS19, RGS2, RGS20, RGS21, RGS3, RGS4, RGS5, RGS6,
RGS7, RGS8, RGS9, RHBDL3, RHEB, RHEBL1, RHOA, RHOB, RHOBTB1, RHOBTB2, RHOBTB3, RHOC, RHOD, RHOF, RHOG, RHOH, RHOJ, RHOQ, RHOT1, RHOT2, RHOU, RHOV, RIN3, RIPK3, RIPOR2,
RIT1, RIT2, RNASE2, RNASE3, RNASE6, RND1, RND2, RND3, RPL10, RPL10L, RPS6KA1, RPS6KB1, RRAD, RRAS, RRAS2, RTL1, RUBCNL, RUFY4, RUNX1, RUNX2, RUNX3, RXFP2, S100A12, S100A8, S100A9,
S1PR1, S1PR4, SAG, SAMD5, SAMSN1, SASH1, SASH3, SCARF1, SEC61B, SELE, SELL, SELP, SELPLG, SEMA4A, SERPINA1, SERPINA4, SERPINB2, SERPINE1, SFN, SGK1, SGK2, SGK3, SGTB, SH2B3, SH2D1A,
SH2D1B, SH2D3C, SH3BP2, SH3KBP1, SH3PXD2A, SH3PXD2B, SHANK1, SHANK2, SHB, SHC1, SHC2, SHC3, SHC4, SIGLEC1, SIGLEC10, SIGLEC12, SIGLEC14, SIGLEC5, SIGLEC7, SIGLEC8, SIGLEC9, SIL1, SIRPA, SIRPB1, SIRPB2,
SIRPD, SIRPG, SKAP1, SKP1, SLA, SLAMF1, SLAMF6, SLAMF7, SLAMF8, SLC11A1, SLC11A2, SLC15A3, SLC27A3, SLC2A5, SLC2A9, SLC31A2, SLC37A1, SLC37A2, SLC40A1, SLC46A2, SLC67A1, SLC7A7, SLC9A9, SMAD9, SNCA,
SNRPA, SNX20, SOCS2, SOCS3, SOCS4, SOCS6, SOS1, SOS2, SP140, SPAG1, SPI1, SPN, SPNS3, SPPL2A, SPTA1, SQOR, SRC, SRGN, SSH2, SSR2, STAB1, STAM2, STAP1, STAT1, STAT2,
STAT3, STAT4, STAT5A, STAT5B, STAT6, STK10, STK11, STK40, STX11, SYK, SYNJ1, SYNJ2, SYNJ2BP, TAB1, TAF6, TAF7, TAF7L, TAGAP, TAMALIN, TBC1D10C, TBKBP1, TBX21, TBXAS1, TCIRG1, TEN1-CDK3,
TESC, TFEB, TFEC, TFRC, TGFB1, TGFB2, TGFB3, THEMIS2, THRA, TIAM1, TICAM1, TIFAB, TIPE2, TLN1, TLR1, TLR10, TLR2, TLR3, TLR4, TLR5, TLR6, TLR7, TLR8, TLR9, TMC7,
TMC8, TMEM176B, TMEM71, TNF, TNFAIP2, TNFRSF14, TNFRSF1B, TNFRSF4, TNFSF11, TNFSF13, TNFSF13B, TNFSF8, TNIP1, TNK1, TNK2, TNS1, TNS2, TNS3, TOM1L1, TP53, TP53RK, TRAF1, TRAF3, TRAF3IP3, TRAF6,
TRAF7, TRAP1, TREM1, TREM2, TREML1, TREML2, TREML4, TRIB1, TRIB2, TRIB3, TRIM22, TRIM23, TRIP10, TRPC4, TRPC6, TRPM2, TRPV4, TRPV6, TSC22D3, TSPAN32, TSPO2, TSSK1B, TSSK2, TSSK3, TSSK4,
TSSK6, TXLNB, TXNIP, TYMP, TYROBP, UAP1, UAP1L1, UBA7, UBASH3A, UBE2A, UBE2B, UBE2C, UBE2D1, UBE2D2, UBE2D3, UBE2D4, UBE2E1, UBE2E2, UBE2E3, UBE2G1, UBE2I, UBE2J1, UBE2K, UBE2L3, UBE2L6,
UBE2N, UBE2O, UBE2R2, UBE2S, UBE2T, UBE2U, UBE2W, UBE2Z, UGP2, UNC79, UNC80, USH1C, USP32, VAPA, VAPB, VASP, VAV1, VAV2, VAV3, VCAM1, VCL, VDR, VEGFA, VLDLR, VNN2,
VPREB1, VPS35, VSIG4, VSIR, VWA5B2, VWF, WAS, WASF1, WASF2, WASL, WDFY4, WDR4, WDR48, WDR64, WDTC1, WEE1, WHRN, WIPF1, XCL2, XCR1, XIAP, XRCC3, YES1, YWHAB, YWHAE,
YWHAG, YWHAH, YWHAQ, YWHAZ, ZAP70, ZDHHC5, ZFC3H1, ZFP36, ZFYVE1, ZFYVE19, ZMYND15, ZNF22, ZNF618, ZNF622, ZNF831
